# autosomal recessive cerebellar ataxia

Organism: Danio rerio
Source: Alliance of Genome Resources disease annotations
Evidence codes: IEA electronic annotation

A cerebellar ataxia that has material basis in autosomal recessive inheritance.

Associated genes (2):
- thg1l (tRNA-histidine guanylyltransferase 1-like): implicated via orthology, IEA based on THG1 (Sce)
- ufm1 (ubiquitin-fold modifier 1): implicated via orthology, IEA based on Ufm1 (Dme)

Further genes annotated to more specific terms (83):
- agtr1a (angiotensin II receptor, type 1a)
- agtr1b (angiotensin II receptor, type 1b)
- ankfy1 (ankyrin repeat and FYVE domain containing 1)
- ano10a (anoctamin 10a)
- ano10b (anoctamin 10b)
- aptx (aprataxin)
- atcaya (ATCAY kinesin light chain interacting caytaxin a)
- atcayb (ATCAY kinesin light chain interacting caytaxin b)
- atg5 (ATG5 autophagy related 5 homolog (S. cerevisiae))
- atg7 (ATG7 autophagy related 7 homolog (S. cerevisiae))
- atm (ATM serine/threonine kinase)
- atp8a2 (ATPase phospholipid transporting 8A2)
- atr (ATR checkpoint kinase)
- baxa (BCL2 associated X, apoptosis regulator a)
- baxb (BCL2 associated X, apoptosis regulator b)
- bik (BCL2 interacting killer)
- ca8 (carbonic anhydrase 8 (inactive))
- coa7 (cytochrome c oxidase assembly factor 7)
- coq8aa (coenzyme Q8A, genome duplicate a)
- coq8ab (coenzyme Q8A, genome duplicate b)
- coq8b (coenzyme Q8B)
- cwf19l1 (CWF19 like cell cycle control factor 1)
- fxn (frataxin)
- gdap2 (ganglioside induced differentiation associated protein 2)
- grid2 (glutamate ionotropic receptor delta type subunit 2)
- grm1a (glutamate metabotropic receptor 1a)
- grm1b (glutamate metabotropic receptor 1b)
- hdac4 (histone deacetylase 4)
- hsc70 (heat shock cognate 70)
- hspa1b (heat shock protein family A (Hsp70) member 1B)
- hspa8 (heat shock protein 8)
- ifng1 (interferon gamma 1)
- ifng1r (interferon gamma related)
- il6 (interleukin 6 (interferon, beta 2))
- mre11a (MRE11 homolog A, double strand break repair nuclease)
- mt-nd1 (NADH dehydrogenase 1, mitochondrial)
- pcna (proliferating cell nuclear antigen)
- pik3r5 (phosphoinositide-3-kinase, regulatory subunit 5)
- pitrm1 (pitrilysin metallopeptidase 1)
- pmpca (peptidase, mitochondrial processing subunit alpha)
- pnkp (polynucleotide kinase 3'-phosphatase)
- prdx3 (peroxiredoxin 3)
- rubcn (rubicon autophagy regulator)
- sacs (sacsin molecular chaperone)
- scyl1 (SCY1-like, kinase-like 1)
- setx (senataxin)
- sil1 (SIL1 nucleotide exchange factor)
- skor2 (SKI family transcriptional corepressor 2)
- slc9a1a (solute carrier family 9 member A1a)
- slc9a1b (solute carrier family 9 member A1b)
- snx13 (sorting nexin 13)
- snx14 (sorting nexin 14)
- snx25 (sorting nexin 25)
- sptbn2 (spectrin, beta, non-erythrocytic 2)
- stub1 (STIP1 homology and U-Box containing protein 1)
- syne1a (spectrin repeat containing, nuclear envelope 1a)
- syne1b (spectrin repeat containing, nuclear envelope 1b)
- syt14a (synaptotagmin XIVa)
- syt14b (synaptotagmin XIVb)
- tdp1 (tyrosyl-DNA phosphodiesterase 1)
- tdp2b (tyrosyl-DNA phosphodiesterase 2b)
- tp53 (tumor protein p53)
- tp63 (tumor protein p63)
- tp73 (tumor protein p73)
- tpp1 (tripeptidyl peptidase I)
- ttpa (tocopherol (alpha) transfer protein)
- tubb2 (tubulin, beta 2A class IIa)
- tubb2b (tubulin, beta 2b)
- tubb4ba (tubulin, beta 4B class IVba)
- tubb4bb (tubulin, beta 4B class IVbb)
- tubb4bl (tubulin, beta 4B class IVb-like)
- tubb5 (tubulin, beta 5)
- twnk (twinkle mtDNA helicase)
- uba5 (ubiquitin-like modifier activating enzyme 5)
- vldlr (very low density lipoprotein receptor)
- vps13a (vacuolar protein sorting 13 homolog A)
- vps13c (vacuolar protein sorting 13 homolog C)
- vps13d (vacuolar protein sorting 13 homolog D)
- vps41 (VPS41 subunit of HOPS complex)
- wdr81 (WD repeat domain 81)
- wwox (WW domain containing oxidoreductase)
- xrcc1 (X-ray repair complementing 1)
- zgc:65894 (zgc:65894)

Identifier: DOID:0050950
Parent terms: is a autosomal recessive disease; is a cerebellar ataxia
Child terms with annotated genes: early-onset ataxia with oculomotor apraxia and hypoalbuminemia (1); Charlevoix-Saguenay spastic ataxia (2); cerebellar ataxia, impaired intellectual development, and dysequilibrium syndrome (11); autosomal recessive spinocerebellar ataxia 10 (2); ataxia-oculomotor apraxia 3 (1); Cayman type cerebellar ataxia (2); primary coenzyme Q10 deficiency 4 (3); autosomal recessive spinocerebellar ataxia 28 (1); autosomal recessive spinocerebellar ataxia 29 (1); autosomal recessive spinocerebellar ataxia 30 (1); autosomal recessive spinocerebellar ataxia 31 (1); autosomal recessive spinocerebellar ataxia 32 (1); autosomal recessive spinocerebellar ataxia 34 (1); Valence-Farazi cerebellar ataxia syndrome (1); autosomal recessive spinocerebellar ataxia 16 (1); autosomal recessive spinocerebellar ataxia 18 (1); autosomal recessive spinocerebellar ataxia 15 (1); autosomal recessive spinocerebellar ataxia 14 (1); autosomal recessive spinocerebellar ataxia 7 (1); autosomal recessive spinocerebellar ataxia 12 (1); autosomal recessive spinocerebellar ataxia 2 (1); autosomal recessive spinocerebellar ataxia 13 (2); autosomal recessive spinocerebellar ataxia 11 (2); autosomal recessive spinocerebellar ataxia 17 (1); autosomal recessive spinocerebellar ataxia 19 (2); autosomal recessive spinocerebellar ataxia 20 (3); mitochondrial DNA depletion syndrome 7 (1); Marinesco-Sjogren syndrome (1); autosomal recessive spinocerebellar ataxia 25 (1); autosomal recessive spinocerebellar ataxia 26 (1); ataxia-oculomotor apraxia 4 (1); familial isolated deficiency of vitamin E (1); autosomal recessive spinocerebellar ataxia 21 (1); autosomal recessive spinocerebellar ataxia 4 (3); autosomal recessive spinocerebellar ataxia 23 (1); autosomal recessive spinocerebellar ataxia 24 (1); autosomal recessive spinocerebellar ataxia 27 (1); autosomal recessive spinocerebellar ataxia 8 (2); ataxia telangiectasia (19); Friedreich ataxia (4); Autosomal Recessive Spinocerebellar Ataxia with Axonal Neuropathy (3)
